Adrenomyeloneuropathy
Homo sapiens, Orphanet rare diseases and associated genes

A form of the peroxisomal disease X-linked adrenoleukodystrophy, characterized by progressive myelopathy and peripheral neuropathy, and often associated with peripheral adrenal insufficiency in males. Onset is typically in adulthood.

Identifier: ORPHA:139399
Parent terms: is a X-linked adrenoleukodystrophy; is a Rare hereditary metabolic disease with peripheral neuropathy

Associated genes (1):
- ABCD1 (ATP binding cassette subfamily D member 1): disease-causing germline mutation(s), PMID:20301491
